# oocytes disorganized

Organism: Caenorhabditis elegans
Source: WormBase phenotype annotations

Oocytes are no longer arranged in the gonad in the same manner as control animals.

Genes whose perturbation gives this phenotype (73):
- B0041.9 (ncRNA): (RNAi) WBPaper00036244
- bud-31 (Protein BUD31 homolog): (RNAi) WBPaper00036244
- cacn-1 (Splicing factor Cactin): (RNAi) WBPaper00036244
- car-1 (Protein LSM14 homolog car-1): (RNAi) WBPaper00026857
- cfim-2 (Cleavage and polyadenylation specificity factor subunit 6;RRM domain-containing protein): (RNAi) WBPaper00036244
- chp-1 (Cysteine and histidine-rich domain-containing protein 1): (RNAi) WBPaper00003759
- cus-2 (17S U2 SnRNP complex component HTATSF1): (RNAi) WBPaper00036244
- cyn-15 (peptidylprolyl isomerase): (RNAi) WBPaper00036244
- cyn-4 (Peptidyl-prolyl cis-trans isomerase 4): (RNAi) WBPaper00036244
- D1046.6 (ncRNA): (RNAi) WBPaper00036244
- ddx-15 (Pre-mRNA-splicing factor ATP-dependent RNA helicase ddx-15;RNA helicase): (RNAi) WBPaper00036244
- ddx-23 (putative ATP-dependent RNA helicase DDX23): (RNAi) WBPaper00036244
- dhc-1 (Dynein heavy chain, cytoplasmic): (RNAi) WBPaper00034764
- dxbp-1 (DNA/RNA-binding protein Kin17 WH-like domain-containing protein): (RNAi) WBPaper00036244
- eif-4A3 (RNA helicase): (RNAi) WBPaper00036244
- F37C12.14 (Ovule protein): (RNAi) WBPaper00036244
- gut-2 (U6 snRNA-associated Sm-like protein LSm2): (RNAi) WBPaper00036244
- hrpu-1 (B30.2/SPRY domain-containing protein): (RNAi) WBPaper00036244
- hsp-90 (Heat shock protein 90): (RNAi) WBPaper00038381
- isy-1 (Protein isy-1): (RNAi) WBPaper00036244
- K01G5.10 (Haloacid dehalogenase-like hydrolase domain-containing protein 3): (RNAi) WBPaper00036244
- K09E4.1 (Protein kinase domain-containing protein): (RNAi) WBPaper00036244
- lsm-5 (U6 snRNA-associated Sm-like protein LSm5): (RNAi) WBPaper00036244
- lsm-7 (U6 snRNA-associated Sm-like protein LSm7): (RNAi) WBPaper00036244
- mog-1 (putative pre-mRNA-splicing factor ATP-dependent RNA helicase mog-1): (RNAi) WBPaper00036244
- mog-2 (putative U2 small nuclear ribonucleoprotein A'): (RNAi) WBPaper00036244
- mog-4 (putative pre-mRNA-splicing factor ATP-dependent RNA helicase mog-4): (RNAi) WBPaper00036244
- mog-5 (putative pre-mRNA-splicing factor ATP-dependent RNA helicase mog-5): (RNAi) WBPaper00036244
- mog-7 (GCF C-terminal domain-containing protein): (RNAi) WBPaper00036244
- mpk-1 (Mitogen-activated protein kinase mpk-1): (allele) WBPaper00031318; (RNAi) WBPaper00031318
- mtr-4 (mRNA transport homolog 4): (RNAi) WBPaper00036244
- ncbp-2 (Nuclear cap-binding protein subunit 2): (RNAi) WBPaper00036244
- prp-17 (Pre-mRNA-processing factor 17): (RNAi) WBPaper00036244
- prp-18 (Pre-mRNA-splicing factor 18): (RNAi) WBPaper00036244
- prp-21 (uncharacterized protein): (RNAi) WBPaper00036244
- prp-31 (U4/U6 small nuclear ribonucleoprotein Prp31): (RNAi) WBPaper00036244
- prp-39 (Pre-mRNA-processing factor 39): (RNAi) WBPaper00036244
- prp-4 (Pre-mRNA processing factor 4 (PRP4)-like domain-containing protein): (RNAi) WBPaper00036244
- prp-9 (Matrin-type domain-containing protein): (RNAi) WBPaper00036244
- rab-18 (Ras-related protein Rab-18): (RNAi) WBPaper00036244
- rbm-22 (Pre-mRNA-splicing factor RBM22): (RNAi) WBPaper00036244
- rbmx-2 (RRM domain-containing protein): (RNAi) WBPaper00036244
- rnf-113 (putative E3 ubiquitin-protein ligase rnf113): (RNAi) WBPaper00036244
- rnp-2 (RRM domain-containing protein): (RNAi) WBPaper00036244
- rnp-5 (RRM domain-containing protein): (RNAi) WBPaper00036244
- rnp-6 (Poly(U)-binding-splicing factor rnp-6): (RNAi) WBPaper00036244
- rog-1 (IRS-type PTB domain-containing protein): (RNAi) WBPaper00038381
- rpl-4 (Large ribosomal subunit protein uL4): (RNAi) WBPaper00036244
- rps-2 (Small ribosomal subunit protein uS5): (RNAi) WBPaper00036244
- sap-49 (Splicing factor 3B subunit 4): (RNAi) WBPaper00036244
- ser-3 (G-protein coupled receptors family 1 profile domain-containing protein): (RNAi) WBPaper00036244
- set-16 (PHD-type domain-containing protein): (RNAi) WBPaper00041072
- sfa-1 (Branchpoint-bridging protein): (RNAi) WBPaper00036244
- sftb-1 (Splicing factor 3B subunit 1 domain-containing protein): (RNAi) WBPaper00036244
- sluh-7 (Pre-mRNA-splicing factor SLU7): (RNAi) WBPaper00036244
- smr-1 (Tudor domain-containing protein): (RNAi) WBPaper00036244
- smu-1 (Smu-1 suppressor of mec-8 and unc-52 protein): (RNAi) WBPaper00036244
- snr-6 (putative small nuclear ribonucleoprotein E): (RNAi) WBPaper00036244
- snrp-200 (U5 small nuclear ribonucleoprotein 200 kDa helicase): (RNAi) WBPaper00036244
- snu-23 (Putative zinc finger matrin-type protein snu-23): (RNAi) WBPaper00036244
- snu-66 (SNU66/SART1 family protein): (RNAi) WBPaper00036244
- stip-1 (Septin and tuftelin-interacting protein 1 homolog;Tuftelin interacting protein N-terminal domain-containing protein): (RNAi) WBPaper00036244
- syf-2 (Pre-mRNA-splicing factor syf-2): (RNAi) WBPaper00036244
- tcer-1 (Transcription elongation regulator 1;WW domain-containing protein): (RNAi) WBPaper00036244
- teg-4 (Splicing factor 3B subunit 3): (RNAi) WBPaper00036244
- tiar-1 (Cytotoxic granule-associated RNA binding protein tiar-1;RRM domain-containing protein): (allele) WBPaper00044006
- uaf-1 (Splicing factor U2AF 65 kDa subunit): (RNAi) WBPaper00036244
- utx-1 (JmjC domain-containing protein): (RNAi) WBPaper00041072
- vbh-1 (RNA helicase): (RNAi) WBPaper00036244
- wdr-5.1 (WD repeat-containing protein wdr-5.1): (RNAi) WBPaper00041072
- Y46G5A.t1 (tRNA-Arg): (RNAi) WBPaper00036244
- Y65B4A.8 (Cytidyltransferase-like domain-containing protein): (RNAi) WBPaper00036244
- yju-2 (Splicing factor YJU2): (RNAi) WBPaper00036244

Identifier: WBPhenotype:0001925
Parent terms: is a oocyte morphology variant
